Gene set: Coal worker's pneumoconiosis
Species: Homo sapiens
Database: Enrichr library Rare Diseases AutoRIF Gene Lists
Set type: genes associated with a disease
Resource: https://amp.pharm.mssm.edu/geneshot/

Genes (114):
HIF1A, MMP19, CCR5, ADM, CA2, NODAL, MUC5B, F3, ICAM3, TNC, IL17A, ACR, SPARC, TFRC, MICA, DR1, APC, TNN, HSPB1, CCS, FAS, KY, CCL3, COIL, MTOR,
IL18, MAL, VIP, ICAM1, FASLG, GAN, PALM, TNFRSF18, CD34, PTGS2, ACE, IL13, CX3CR1, IL1B, PCNA, CDKN2A, CD14, KIT, ATG12, MBL2, STAT3, CSF3R, REN, SELE, MMP9,
CCR2, KLHL27, IL1A, LRBA, CASP3, HSPA1A, LAMB1, ATG5, SRI, MARS1, IL4R, CASP1, SMS, TGFB1, UBC, MIP, POLK, GEM, ASL, NTM, MMP7, IL6, RASSF1, SSB, OLAH,
IL10, FEV, CD4, PAH, SMAD4, SACS, GSTM1, CCL2, KARS1, CDH1, HLA-DRB1, INS, SIGLEC1, ATG10, GSTT1, ABO, IL17C, RHO, CD68, CARD8, LPA, F2, CIT, ATP1A4, MMP1,
CCL5, EGFR, NOS2, ARC, MUSK, EPHX1, TNF, CASP8, MMP2, NLRP3, MSC, BECN1, MMP3, LPO
